Organism: Homo sapiens
Source: miEAA, NPInter mature

microRNAs (2):
hsa-miR-296-3p, hsa-miR-493-5p

microRNA set: ARHGAP19-SLIT1
